Relations of Homo sapiens MAP3K21 in curated interaction databases, through Pathway Commons

MAP3K21 interacts with AGAP1 (IntAct/BioGRID) [PMID 27173435]; ANKRD34A (IntAct/BioGRID) [PMID 27173435]; ATG9A (BioGRID) [PMID 34369648]; BASP1 (IntAct/BioGRID) [PMID 32707033]; BRCA1 (BioGRID) [PMID 26831064]; C11orf52 (BioGRID) [PMID 34079125]; CAMSAP2 (IntAct/BioGRID) [PMID 27173435]; CBY1 (IntAct/BioGRID) [PMID 27173435]; CCT8L2 (BioGRID) [PMID 33961781]; CDC25B (IntAct/BioGRID) [PMID 27173435]; CDC25C (IntAct/BioGRID) [PMID 27173435]; CDC37 (IntAct/BioGRID) [PMID 32707033]; CDK16 (IntAct/BioGRID) [PMID 27173435]; CGN (IntAct/BioGRID) [PMID 27173435]; CHODL (BioGRID) [PMID 33961781]; CHUK (IntAct) [PMID 26859459]; CLINT1 (IntAct/BioGRID) [PMID 32707033]; CLK1 (BioGRID) [PMID 26167880]; CLTA (BioGRID) [PMID 35271311]; CLTB (IntAct/BioGRID) [PMID 32707033]; CXADR (BioGRID) [PMID 34079125]; DCLK1 (IntAct/BioGRID) [PMID 27173435]; DENND1A (IntAct/BioGRID) [PMID 27173435]; DENND4C (IntAct/BioGRID) [PMID 27173435]; DIRAS3 (BioGRID) [PMID 34079125].
MAP3K21 interacts with DNAJB6 (BioGRID) [PMID 35271311]; DNAJC10 (IntAct/BioGRID) [PMID 32707033]; DNAJC7 (BioGRID) [PMID 35271311]; DVL2 (BioGRID) [PMID 34299191]; EFNB1 (BioGRID) [PMID 33961781]; EIF4E2 (IntAct/BioGRID) [PMID 27173435]; EXOSC9 (IntAct/BioGRID) [PMID 26496610]; FAM110A (IntAct/BioGRID) [PMID 27173435]; FAM110B (IntAct/BioGRID) [PMID 27173435]; FAM53C (IntAct/BioGRID) [PMID 27173435]; FKBP5 (IntAct/BioGRID) [PMID 32707033, 35271311]; GIGYF1 (IntAct/BioGRID) [PMID 27173435]; GIGYF2 (IntAct/BioGRID) [PMID 27173435]; H1-2 (IntAct/BioGRID) [PMID 30021884]; HAVCR2 (IntAct/BioGRID) [PMID 28514442, 33961781]; HDAC4 (IntAct/BioGRID) [PMID 27173435]; HIF1AN (IntAct/BioGRID) [PMID 26972000, 28514442, 29426014, 33961781]; HOOK2 (IntAct) [PMID 34882091]; HPCA (BioGRID) [PMID 33961781, 36736316]; HPCAL1 (IntAct/BioGRID) [PMID 32707033, 36736316]; HSP90AA1 (IntAct/BioGRID) [PMID 32707033]; HSP90AB1 (IntAct/BioGRID) [PMID 32707033]; HSPA1A (BioGRID) [PMID 28757353]; HSPA1B (BioGRID) [PMID 28757353]; HSPA7 (BioGRID) [PMID 28757353].
MAP3K21 interacts with IGHM (BioGRID) [PMID 33961781]; IKBKB (IntAct) [PMID 26859459]; IL17RB (BioGRID) [PMID 33658352]; INPP5E (IntAct/BioGRID) [PMID 27173435]; KCNE3 (BioGRID) [PMID 33961781]; KCTD3 (IntAct/BioGRID) [PMID 27173435]; KIF13B (IntAct/BioGRID) [PMID 27173435]; KIF1C (IntAct/BioGRID) [PMID 27173435]; KRAS (BioGRID) [PMID 34079125]; KSR1 (IntAct/BioGRID) [PMID 27173435]; LAMP2 (BioGRID) [PMID 34079125]; LAMTOR1 (BioGRID) [PMID 34079125]; LCK (BioGRID) [PMID 34079125]; LIMA1 (IntAct/BioGRID) [PMID 27173435]; LRFN1 (IntAct/BioGRID) [PMID 27173435]; LYN (BioGRID) [PMID 34079125]; MAGI1 (IntAct/BioGRID) [PMID 27173435]; MAP3K10 (IntAct/BioGRID) [PMID 20936779, 32707033]; MAP3K11 (BioGRID) [PMID 28757353]; MAP3K9 (IntAct/BioGRID) [PMID 32707033]; MAPKAP1 (IntAct/BioGRID) [PMID 27173435]; MAST3 (IntAct/BioGRID) [PMID 27173435]; NADK (IntAct/BioGRID) [PMID 27173435]; NCALD (BioGRID) [PMID 33961781]; NCS1 (IntAct/BioGRID) [PMID 32707033].
MAP3K21 interacts with NF1 (IntAct/BioGRID) [PMID 27173435]; OPALIN (BioGRID) [PMID 33961781]; PCNA (IntAct/BioGRID) [PMID 32707033]; PHLDB2 (IntAct/BioGRID) [PMID 27173435]; PLEKHA7 (IntAct/BioGRID) [PMID 27173435]; PPM1H (IntAct/BioGRID) [PMID 27173435]; RAB11A (BioGRID) [PMID 34079125]; RAB35 (BioGRID) [PMID 34079125]; RAC3 (BioGRID) [PMID 31871319]; RALGPS2 (IntAct/BioGRID) [PMID 27173435]; RASAL2 (IntAct/BioGRID) [PMID 27173435]; RHOB (BioGRID) [PMID 34079125]; RHOV (BioGRID) [PMID 31871319]; RTKN (IntAct/BioGRID) [PMID 27173435]; SFN (IntAct/BioGRID) [PMID 36931259]; SH3PXD2A (IntAct/BioGRID) [PMID 27173435]; SIPA1L1 (IntAct/BioGRID) [PMID 27173435]; SLC31A1 (BioGRID) [PMID 33961781]; SLX1A (IntAct/BioGRID) [PMID 28514442, 33961781]; SLX1B (IntAct/BioGRID) [PMID 28514442, 33961781]; SRGAP2 (IntAct/BioGRID) [PMID 27173435]; SRSF12 (IntAct/BioGRID) [PMID 27173435]; STUB1 (BioGRID) [PMID 28757353]; STX7 (BioGRID) [PMID 34079125]; SYDE1 (IntAct/BioGRID) [PMID 27173435].
MAP3K21 interacts with TACC3 (IntAct/BioGRID) [PMID 26496610]; TESK2 (IntAct/BioGRID) [PMID 27173435]; TIAM1 (IntAct/BioGRID) [PMID 27173435]; TNIP2 (BioGRID) [PMID 27609421]; USP21 (IntAct/BioGRID) [PMID 27173435]; USP9X (IntAct/BioGRID) [PMID 32707033]; VIRMA (BioGRID) [PMID 29507755]; YWHAB (IntAct/BioGRID) [PMID 17353931, 24255178, 28514442, 32707033, 33961781, 35271311 and 1 more]; YWHAE (IntAct/BioGRID) [PMID 32707033, 35271311, 36931259]; YWHAG (IntAct/BioGRID) [PMID 28514442, 32707033, 33961781, 35271311, 36931259]; YWHAH (IntAct/BioGRID) [PMID 28514442, 32707033, 33961781, 35271311, 36931259]; YWHAQ (IntAct/BioGRID) [PMID 28514442, 32707033, 33961781, 36931259]; YWHAZ (IntAct/BioGRID) [PMID 28514442, 32707033, 33961781, 35271311, 36931259]; ZBTB21 (IntAct/BioGRID) [PMID 27173435]; ZNF638 (IntAct/BioGRID) [PMID 27173435].